Organism: Mus musculus
Source: Gene Ontology annotations
Aspect: molecular function
Evidence codes: IBA biological aspect of ancestor; IDA direct assay; IEA electronic annotation; IGI genetic interaction; IMP mutant phenotype; IPI physical interaction; ISA sequence alignment; ISO sequence orthology; ISS sequence or structural similarity; TAS traceable author statement

Genes annotated directly (110):
- Ajuba (ajuba LIM protein): enables, IDA PMID:17909014; IMP PMID:18331720; IBA; IEA; 1 more
- Ankrd1 (ankyrin repeat domain 1): enables, IDA PMID:9043061
- Atf7ip: enables, IDA PMID:10777215
- Atn1 (atrophin 1): enables, IGI with Nr2e1 PMID:16702404; IBA; IEA; ISO
- Basp1 (brain abundant, membrane attached signal protein 1): enables, IBA; IEA; ISO; ISS PMID:14701728
- Bcl11a: enables, IDA PMID:10744719
- Bcor: enables, IPI with Bcl6 PMID:12776190; IBA; IEA; ISO
- Bend6 (BEN domain containing 6): enables, IGI with Rbpj PMID:23571214; IEA; ISO; IBA
- Bhlhe41 (basic helix-loop-helix family, member e41): enables, TAS PMID:12175508
- Brd7 (bromodomain containing 7): enables, IDA PMID:19909775; IEA; ISO
- Btg2 (BTG anti-proliferation factor 2): enables, ISO; IEA
- C1d (C1D nuclear receptor co-repressor): enables, IDA PMID:9405624
- Casp8ap2 (caspase 8 associated protein 2): enables, ISS; IBA; ISO
- Cbfa2t2 (CBFA2/RUNX1 translocation partner 2): enables, IDA PMID:16227606; IEA; IBA; ISO
- Cbfa2t3 (CBFA2/RUNX1 translocation partner 3): enables, IEA; ISS; IBA; ISO
- Cebpg (CCAAT/enhancer binding protein gamma): enables, IDA (has input Cebpb) PMID:7501458; IDA (has input Cebpa) PMID:7501458
- Cirsr: enables, IEA; IBA; ISO
- Cmtm2a (CKLF-like MARVEL transmembrane domain containing 2A): enables, IDA PMID:14576337
- Cops2 (COP9 signalosome subunit 2): enables, IDA PMID:15062575
- Ctbp1 (C-terminal binding protein 1): enables, IEA; IBA; ISO
- Ctbp2 (C-terminal binding protein 2): enables, IDA PMID:10567582; IPI with PR:Q03267 PMID:12444977; IPI with PR:Q925H1 PMID:12444977; IEA; 1 more
- Cys1 (cystin 1): enables, IDA (has input Myc) PMID:24349431
- Daxx (Fas death domain-associated protein): enables, TAS PMID:11799127; ISO
- Dhrs7b (dehydrogenase/reductase 7B): enables, IDA PMID:28930673; IMP PMID:28930673
- Dmap1 (DNA methyltransferase 1-associated protein 1): enables, IDA PMID:10888872; IBA
- Drap1 (DR1 associated protein 1): enables, IDA PMID:12471260
- Eid1 (EP300 interacting inhibitor of differentiation 1): enables, IMP PMID:11964378; IBA
- Eomes (eomesodermin): enables, IDA (has input Mixl1) PMID:22164283
- Ezh1 (enhancer of zeste 1 polycomb repressive complex 2 subunit): enables, IDA PMID:19026781; IEA
- Ezh2 (enhancer of zeste 2 polycomb repressive complex 2 subunit): enables, IDA PMID:19026781; IEA
- Fhl2 (four and a half LIM domains 2): enables, IDA (has input Tcf3; has input Hand1) PMID:15509787; IBA
- Foxp3 (forkhead box P3): enables, IDA PMID:15790681
- Gmnn (geminin): enables, IDA PMID:16924111
- Gon4l (gon-4 like): enables, IDA PMID:21454521
- Gps2 (G protein pathway suppressor 2): enables, IDA PMID:25519902; IEA; ISO
- Hdac1 (histone deacetylase 1): enables, IDA PMID:15509593; IDA PMID:8917507; IEA; ISO
- Hdac4 (histone deacetylase 4): enables, IGI with Smad3 (has input Bglap) PMID:15990875
- Hdac5 (histone deacetylase 5): enables, IDA PMID:10640276; IGI with Smad3 (has input Bglap) PMID:15990875
- Hdac7 (histone deacetylase 7): enables, IDA PMID:10640276
- Hdac9 (histone deacetylase 9): enables, IDA PMID:11022042
- Hipk1 (homeodomain interacting protein kinase 1): enables, ISS PMID:9748262
- Hipk2 (homeodomain interacting protein kinase 2): enables, IDA PMID:9748262; IBA; IEA; ISO
- Hipk3 (homeodomain interacting protein kinase 3): enables, ISS PMID:9748262
- Hmga2 (high mobility group AT-hook 2): enables, ISS
- Hr: enables, IDA PMID:11641275; ISO
- Insm2 (insulinoma-associated 2): enables, ISS PMID:11221845
- Irf2bp1 (interferon regulatory factor 2 binding protein 1): enables, IBA; IEA; ISO; ISO PMID:12799427
- Irf2bp2 (interferon regulatory factor 2 binding protein 2): enables, ISO; IBA; IEA
- Jazf1 (JAZF zinc finger 1): enables, IEA; ISO PMID:15302918
- Kdm1a (lysine (K)-specific demethylase 1A): enables, IDA PMID:17707228; ISS; IEA; ISO
- Limd1 (LIM domains containing 1): enables, IDA PMID:17909014; IBA; IEA
- Lmcd1 (LIM and cysteine-rich domains 1): enables, IDA PMID:16199866; IBA
- Lmo4 (LIM domain only 4): enables, IDA PMID:18539116
- Map3k10 (mitogen-activated protein kinase kinase kinase 10): enables, IDA PMID:15062575
- Mecp2 (methyl CpG binding protein 2): enables, IDA (has input Srf; has input Myocd; has input Pla2g7; has input Nox4; has input Hdac7) PMID:25722434; IEA; ISO
- Med1 (mediator complex subunit 1): enables, IMP PMID:16723356
- Mlip (muscular LMNA-interacting protein): enables, IGI with Isl1 (occurs in cardiac muscle cell; has input Mef2c) PMID:22343712
- Mybbp1a (MYB binding protein (P160) 1a): enables, IDA PMID:19129230; IBA
- N4bp2l2 (NEDD4 binding protein 2-like 2): enables, IMP PMID:19506020; IBA
- Ncor1 (nuclear receptor co-repressor 1): enables, IGI with Esr1 PMID:11030619; IGI with Rara PMID:7566114; IGI with Thrb PMID:7566114; ISO; 2 more
- Ncor2 (nuclear receptor co-repressor 2): enables, IMP PMID:15870285; IGI with Foxp2 PMID:18347093; IDA PMID:19144721; IBA; 2 more
- Nr0b1 (nuclear receptor subfamily 0, group B, member 1): enables, IGI with Nr4a1 (occurs in Leydig cell) PMID:15155786; IDA (has input Nr5a2) PMID:19015525; IBA; IEA; 1 more
- Nrip1 (nuclear receptor interacting protein 1): enables, IDA (has input UniProtKB:Q03181; has input UniProtKB:Q07869) PMID:15001550; IDA PMID:9774688; IBA; IEA; 1 more
- Nsd1 (nuclear receptor-binding SET-domain protein 1): enables, IDA PMID:9628876
- Pa2g4 (proliferation-associated 2G4): enables, IEA; ISO PMID:15073182
- Phb1 (prohibitin 1): enables, IDA PMID:18480465; IEA; ISO
- Phf12 (PHD finger protein 12): enables, IEA; IBA; ISO PMID:11390640
- Pias1 (protein inhibitor of activated STAT 1): enables, ISO PMID:9724754
- Pias4 (protein inhibitor of activated STAT 4): enables, IDA PMID:11731474; ISA PMID:10854042
- Prdm16 (PR domain containing 16): enables, IDA (part of brown fat cell differentiation; occurs in chromatin) PMID:24196706; IDA (part of brown fat cell differentiation; occurs in chromatin) PMID:24703692
- Prdm8 (PR domain containing 8): enables, IMP PMID:22284184
- Prmt5 (protein arginine N-methyltransferase 5): enables, IMP PMID:23133559
- Rcor1: enables, IDA PMID:17707228; IBA
- Rcor2: enables, IDA PMID:10734093; IBA
- Rere (arginine glutamic acid dipeptide (RE) repeats): enables, IMP PMID:17150957; IBA
- Riox2 (ribosomal oxygenase 2): enables, IGI with Nfatc2 (has input Il4) PMID:19561615; IGI with Nfatc1 (has input Il4) PMID:19561615
- Runx1t1 (RUNX1 translocation partner 1): enables, IEA; IBA; ISO
- Rybp (RING1 and YY1 binding protein): enables, IDA PMID:10369680
- Sap18 (Sin3A-associated polypeptide 18): enables, IEA; IBA
- Scai (suppressor of cancer cell invasion): enables, IDA PMID:19350017; IEA; IBA; ISO
- Setd5 (SET domain containing 5): enables, IDA PMID:30455454
- Sin3a: enables, IDA PMID:10734093; IGI with Sin3a PMID:10734093; IMP PMID:15998811; IDA PMID:7889570; 3 more
- Sin3b (transcriptional regulator, SIN3B (yeast)): enables, IDA PMID:7889570; IEA; IBA
- Sirt1 (sirtuin 1): enables, IMP PMID:15175761; IMP (has input Xbp1; part of endoplasmic reticulum unfolded protein response) PMID:20955178; IBA; IEA; 1 more
- Sirt6 (sirtuin 6): enables, IGI with Myc PMID:23217706; IBA
- Ski (ski proto-oncogene): enables, IMP (part of negative regulation of transcription by RNA polymerase III) PMID:10049357
- Smyd1 (SET and MYND domain containing 1): enables, IDA PMID:11923873
- Spen: enables, IDA PMID:15778499; IEA; ISO
- T: enables, IDA (has input Mixl1) PMID:22164283
- Tbl1x (transducin beta like 1 X-linked): enables, IMP PMID:14980219; IEA; IBA; ISO
- Tbl1xr1 (Tbl1x/y related 1): enables, IMP PMID:14980219; IEA; IBA; ISO
- Tbx6 (T-box 6): enables, IDA (has input Mixl1) PMID:22164283
- Tcf4: enables, IDA PMID:8999959
- Tfap2a: enables, IDA (has input Bmp4) PMID:21829553
- Tle1 (transducin-like enhancer of split 1): enables, IDA PMID:15528197; IBA; ISO
- Tle4 (transducin-like enhancer of split 4): enables, IDA PMID:12050133; IDA PMID:15105370; IGI with Ctnnb1 PMID:15729346; IGI with Lef1 PMID:15729346; 5 more
- Tle5 (TLE family member 5, transcriptional modulator): enables, IDA PMID:12050133; IEA; ISO
- Tob1 (transducer of ErbB-2.1): enables, IDA PMID:11163184; IBA
- Trib3 (tribbles pseudokinase 3): enables, IDA PMID:12749859
- Tsg101 (tumor susceptibility gene 101): enables, IDA PMID:10888872
- Uxt (ubiquitously expressed prefoldin like chaperone): enables, IEA; ISS; IBA; ISO
- Wnt4 (WNT family member 4): enables, IDA PMID:12949260
- Wtip (WT1 interacting protein): enables, IDA PMID:17909014; IBA; IEA
- Wwtr1: enables, IGI with Pparg PMID:16099986; IBA
- Zbtb32 (zinc finger and BTB domain containing 32): enables, IDA PMID:10755619
- Zfp354b (zinc finger protein 354B): enables, IDA PMID:24105743
- Zfp653 (zinc finger protein 653): enables, IEA; ISO; ISS PMID:12920234
- Zfpm1 (zinc finger protein, multitype 1): enables, TAS PMID:12923059; IBA; IEA; ISO
- Zfpm2 (zinc finger protein, multitype 2): enables, IDA PMID:12606418; IDA PMID:17445768; IDA PMID:9927675; IBA; 2 more
- Zmynd11 (zinc finger, MYND domain containing 11): enables, IMP PMID:24590075; IEA

Genes annotated directly: enables, IEA; ISO (21):
Arid5a Chd4 Cnot7 Crym Ddit3 Elane Flywch1 Foxh1 Hmgb1 Kdm5b Mad2l2 Nipbl Npat Pbxip1 Prkn Rbbp8 Ruvbl2 Sdr16c5 Smad7 Trim28 Yeats2

Genes annotated directly: enables, IBA (28):
Mier3, Mta2, Cdyl2, Bcorl1, Mier1, Id1, Parp14, Rcor3, Cabin1, Id2, Eid2b, Tle6, Mideas, Sap30l, Phf24, Mier2, Kctd15, Tob2, Eid2, Parp10, Vhl, Trerf1, Id3, Mta3, Tle7,
Zfp541, Irf2bpl, Id4

Genes annotated directly: enables, IBA; IEA; ISO (6):
Bcl3, Parp9, Sap30, Tle3, Yap1, Zfp366

Genes annotated directly: enables, IBA; ISO (4):
- Tle2 (transducin-like enhancer of split 2)
- Kctd1 (potassium channel tetramerisation domain containing 1)
- Zmynd8 (zinc finger, MYND-type containing 8)
- Mta1 (metastasis associated 1)

Genes annotated directly: enables, ISO (19):
Ark2n, Asah1, Ciita, Crebbp, Csprs, Dnmt3b, Eno1, Foxa2, Hdgf, Kmt5a, Lcor, Noc2l, Pex14, Pias2, Sp100, Tcerg1, Tcp10a, Tcp10b, Tcp10c

Genes annotated directly: enables, ISS; ISO (4):
- C1qbp (complement component 1, q subcomponent binding protein)
- Hspa1a (heat shock protein family A (Hsp70) member 1A)
- Snw1 (SNW domain containing 1)
- Rbfox2 (RNA binding protein, fox-1 homolog (C. elegans) 2)

Genes annotated directly: enables, ISS; IEA; ISO (9):
Ccar1 Ccnd1 Cited2 Ddx54 Hdac3 Hif1an Hnrnpu Smarca4 Yaf2

Genes annotated directly: enables, ISS; IBA; IEA; ISO (5):
Cdyl, Dnajb1, Nr0b2, Uri1, Zfp451

Genes annotated directly: enables, IEA (4):
- Hsbp1 (heat shock factor binding protein 1)
- Hsbp1l1 (heat shock factor binding protein 1-like 1)
- Sfmbt1 (Scm-like with four mbt domains 1)
- Sfmbt2 (Scm-like with four mbt domains 2)

Shown not to apply (1):
- Zfpm2 : enables, IDA PMID:17445768

GO term: transcription corepressor activity
A transcription coregulator activity that represses or decreases the transcription of specific gene sets via binding to a DNA-binding transcription factor at a specific genomic locus, either on its own or as part of a complex. Corepressors often act by altering chromatin structure and modifications. For example, one class of transcription corepressors modifies chromatin structure through covalent modification of histones. A second class remodels the conformation of chromatin in an ATP-dependent fashion. A third class modulates interactions of DNA-bound DNA-binding transcription factors with other transcription coregulators.
Identifier: GO:0003714
Synonyms: transcription co-repressor activity
Parent terms: is a transcription coregulator activity
